GO term: intracellular protein localization
Species: Aspergillus nidulans FGSC A4
Database: Gene Ontology annotations
Description: Any process in which a protein is transported to, or maintained in, a specific location.
Identifier: GO:0008104
Synonyms: cellular protein localisation; cellular protein localization; protein localisation
Parent terms: is a macromolecule localization
Child terms with annotated genes: intracellular protein transport (180); protein transport (216); protein import into peroxisome matrix, docking (6); protein localization to organelle (167); protein localization to phagophore assembly site (7); apical protein localization (3); maintenance of protein location (13); protein insertion into membrane (28); positive regulation of transcription by transcription factor localization (1); protein localization to membrane (21); protein localization to cell division site (2); protein localization to cell periphery (13)
Aspect: biological process
Evidence codes: IBA biological aspect of ancestor; IEA electronic annotation; IMP mutant phenotype

Genes annotated directly (3):
- ANIA_09467 (protein phosphatase 2A regulatory subunit RTS1): involved in, IEA
- ANIA_05217 (lipid-binding protein pilA): acts upstream of or within, IMP PMID:20693301
- ANIA_04272 (DNA repair protein RAD16): involved in, IEA

Genes annotated directly: involved in, IBA (16):
- rgsB (protein rgsB)
- ANIA_00846 (uncharacterized protein)
- ANIA_00725 (DUF292 domain protein)
- ANIA_08270 (uncharacterized protein)
- artA (14-3-3 family protein artA)
- aspB (septin aspB)
- aspD (septin CDC10)
- aspC (septin aspC)
- aspA (septin aspA)
- ANIA_06598 (AP-1 complex accessory protein LAA1)
- ANIA_05744 (14-3-3 adaptor artA-like protein)
- exo84
- erg27 (protein erg27)
- aspE (septin)
- ANIA_03815 (protein spaA)
- ANIA_00409 (leucine-rich repeat domain-containing protein)

Further genes annotated to more specific terms (279):
atg13, ANIA_10034, ANIA_01161, apsA, ANIA_07016, ANIA_06841, ANIA_04499, get3, ANIA_05519, ANIA_08246, mmm1, sec24, ANIA_05127, ANIA_05453, ANIA_06738, ANIA_05221, pbsA, ANIA_02281, ANIA_04551, ANIA_04832, erv25, ANIA_07106, ANIA_02991, eb1, palF,
ANIA_00634, vp16, ANIA_04056, tom40, ANIA_08229, ANIA_03061, ANIA_00559, pex1, ANIA_05625, ANIA_06920, ANIA_01442, ANIA_04724, ANIA_09109, pex14, ANIA_04961, vac8, acnA, ANIA_07481, AN1412, hymA, ANIA_07360, ANIA_08226, ANIA_08059, bro1, ANIA_04547,
AN0122, pam16, aps2, ANIA_11344, cdc48, ANIA_08194, AN5812, ANIA_05451, ANIA_03642, ANIA_07037, ANIA_02418, ANIA_01104, ANIA_06143, pex13, ANIA_04915, ANIA_01089, ANIA_05857, ANIA_01973, sec17, ANIA_05588, ANIA_01401, ANIA_09118, ANIA_00597, ANIA_10159, ANIA_07731,
ANIA_03454, ANIA_10404, ANIA_06258, ANIA_10754, pex7, ANIA_03803, ANIA_03302, ANIA_03375, efr3, ANIA_05915, kipA, mdmB, ANIA_06734, teaA, ANIA_05951, hulA, ANIA_00926, ANIA_08710, ANIA_05627, nap1, ANIA_05020, ANIA_00576, ANIA_02686, ANIA_01177, ANIA_06348,
ANIA_04612, ANIA_02086, ANIA_01545, ANIA_01154, ANIA_01741, ANIA_02120, ANIA_02438, ANIA_02238, ANIA_00056, ANIA_03003, pex10, ANIA_04876, pex19, grpE, ANIA_06515, ANIA_06058, mdm12, ANIA_07682, bimG, snx41, snx4, ANIA_02222, ANIA_00405, yos9, ANIA_05950,
ANIA_03098, ANIA_07721, ANIA_04728, ANIA_06898, pex20, ANIA_04633, ANIA_09396, ANIA_10129, ANIA_02164, ANIA_07683, ANIA_04207, ANIA_07602, ANIA_04450, ANIA_04951, ANIA_04446, ANIA_05536, ANIA_03434, swoF, ANIA_04293, ANIA_10215, ANIA_03029, ANIA_04528, npl4, nop58, get1,
ANIA_08222, snf7, ANIA_01293, teaR, ANIA_04862, ANIA_09105, ANIA_08795, ANIA_01526, ANIA_06397, hse1, kapA, tom70, ANIA_04886, ANIA_01283, ANIA_02461, ANIA_05641, ANIA_05705, ANIA_00777, tlgB, ANIA_06269, ANIA_03643, ANIA_01892, ANIA_05788, ANIA_01105, pam17,
ANIA_03148, creD, ANIA_05482, ANIA_03026, ANIA_08422, ANIA_02224, ANIA_00831, ANIA_02050, ANIA_03934, atg18, ANIA_02056, ANIA_06915, ANIA_05912, ANIA_00697, ANIA_10849, ANIA_04053, ANIA_00244, atg9, ANIA_00906, ANIA_00417, ANIA_01188, ANIA_05724, ANIA_05972, ANIA_00306, hsp70,
ntf2, ANIA_02456, digA, ANIA_06627, ANIA_06591, ANIA_06531, ANIA_09526, ANIA_03576, tim44, ANIA_00657, apyA, nic96, ANIA_05710, tim10, ANIA_05895, ANIA_06080, ANIA_02169, ANIA_03012, ANIA_02474, vps27, ANIA_01238, sec23, sec13, ANIA_07549, tim50,
pex6, ANIA_05717, ANIA_03149, mvp1, ANIA_06493, ANIA_08719, ANIA_01190, ANIA_02731, ANIA_00806, ANIA_02521, vps10, ANIA_00819, ANIA_03080, tim21, ANIA_08488, ANIA_00706, ANIA_05499, ANIA_11226, pam18, ANIA_11038, ANIA_08291, ANIA_04589, ANIA_10407, ANIA_04685, ANIA_11123,
ANIA_06006, ANIA_04281, ANIA_03842, ANIA_05450, ANIA_05829, ANIA_01223, ANIA_00747, pex12, mon1, sly1, ANIA_03131, ANIA_03122, hsv2, sam50, ANIA_01352, ANIA_00165, ANIA_00143, ANIA_04580, sfh5, ANIA_10112, ANIA_00922, sar1, ANIA_07047, ANIA_04416, ANIA_04463,
ANIA_01064, ANIA_07741, arfA, ANIA_10828
